PML GM12878 hg19
Homo sapiens, Enrichr library ENCODE TF ChIP-seq 2015

Set type: target genes near binding peaks of a transcription factor in ChIP experiments
Resource: http://genome.ucsc.edu/ENCODE/downloads.html

Genes (1179):
AAR2, ABCD1, ABHD11, ABHD13, ABHD17A, ABHD3, ABHD5, ABR, ACACA, ACAT1, ACER2, ACSF3, ACSL3, ACTR6, ADHFE1, ADK, ADO, ADPGK, ADPRM, AFF3, AFF4, AGO1, AGPS, AICDA, AIMP2,
AIRIM, AK2, AKAP10, AKAP9, AKIRIN2, AKR1B15, ALG10B, ALG11, ALG12, ALG14, ALKBH2, ALKBH3, AMACR, AMDHD2, ANGEL1, ANK2, ANKHD1, ANKHD1-EIF4EBP3, ANKRD26, ANKRD34A, ANKRD39, ANKRD40, ANKRD54, AOPEP, AP1M1,
AP2A2, AP2B1, AP2M1, AP5S1, APC, APMAP, APOBEC3C, APTX, AQR, ARB2A, AREL1, ARF4, ARFGAP1, ARHGAP18, ARHGDIB, ARHGEF18, ARL6IP1, ARMH3, ARV1, ASAH2B, ASB6, ASL, ATAD2, ATF6B, ATF7IP2,
ATG10, ATG14, ATG16L1, ATG4B, ATM, ATN1, ATP10D, ATP23, ATP5F1D, ATP5IF1, ATP5MJ, ATP5PO, ATP6V1C1, ATP6V1E1, ATP6V1G1, ATPAF2, ATR, B9D2, BAG4, BARD1, BBS1, BBS10, BCLAF1, BIRC5, BLCAP,
BLNK, BOLA1, BPNT1, BRK1, BRMS1, BRPF1, BSCL2, BUB1B, C1D, C1orf35, C1orf50, C1orf74, C2orf68, C5orf34, C5orf63, C6orf52, C6orf89, C7orf25, CAGE1, CALM1, CALR3, CALU, CAMK4, CAMLG, CARHSP1,
CASP8, CBR1, CBX4, CCDC121, CCDC191, CCDC47, CCDC80, CCDC9, CCNB1IP1, CCNG1, CCNK, CCR1, CCS, CCSER1, CCT6B, CCZ1B, CD46, CD72, CD79B, CD81, CD86, CDADC1, CDC25A, CDC37L1, CDC73,
CDCA5, CDIP1, CDK11A, CDK5RAP1, CDK5RAP3, CDK7, CDKAL1, CDKL3, CDKL5, CDKN2B-AS1, CDKN3, CDPF1, CENPE, CENPK, CENPW, CEP104, CEP120, CEP290, CFAP298, CFAP68, CHAC2, CHAF1B, CHCHD1, CHCHD10, CHCHD3,
CHMP2B, CIAO1, CIAO3, CILK1, CKAP5, CKLF, CKLF-CMTM1, CLASP2, CLEC2D, CLNS1A, CNIH1, CNIH4, CNNM4, CNOT10, COA6, COA7, COMMD1, COMMD2, COMMD4, COMMD9, COPB2, COPG2, COPS2, COX11, COX16,
COX6B1, COX8A, CPSF6, CRLF2, CRLS1, CRYBB2P1, CSNK1G1, CSNK1G3, CSPP1, CSRNP2, CST3, CSTF3, CSTPP1, CTDSPL2, CTNNA1, CTNNB1, CTNNBL1, CTR9, CUL2, CUL9, CWC15, CWC22, CWC25, CWF19L1, CXCR3,
CYTH4, CYTIP, DAAM1, DAGLB, DARS2, DCAF10, DCAF7, DCP1A, DCPH1, DCTN5, DDX10, DDX19A, DDX23, DDX46, DDX55, DEF8, DELE1, DENND10P1, DENND1C, DESI2, DFFA, DFFB, DGAT1, DGUOK, DHDDS,
DHRS1, DHX15, DHX38, DHX58, DIAPH3, DIS3L2, DLST, DMAC2L, DNAJA1, DNAJC10, DNAJC16, DNAJC19, DNAJC25, DNAJC25-GNG10, DNAJC8, DNAL1, DNM2, DRG2, DSCC1, DSTYK, DTX3L, DUS1L, DUS2, DYM, DYNC1H1,
DYNLL1, E2F6, E2F7, EARS2, ECD, EDF1, EEF1AKMT2, EEF1B2, EFNA4, EFR3A, EIF2B2, EIF3E, EIF3H, EIF3I, EIF3L, EIF4E2, EIF4EBP2, EIF6, EIPR1, ELMOD2, ELOF1, ELOVL6, EMC1, EMC2, EMG1,
ENTREP3, ENY2, EOLA1, EOLA2, ERCC1, ERCC3, ERCC4, ERCC6, ERF, ERI1, ERI2, ESF1, ESR2, ETFA, EXOC7, EXOSC1, EXOSC3, EXOSC6, EYA3, EZR, FAAP24, FAHD1, FAHD2A, FAM120B, FAM227B,
FAM229B, FAM43A, FANCE, FANCG, FARSB, FASTKD3, FASTKD5, FBXO22, FBXO34, FBXW9, FICD, FKBP1A, FKBP1A-SDCBP2, FLJ30679, FLJ40852, FLT3LG, FRS2, FSCN1, FYN, FYRD1, G2E3, G3BP1, G6PC3, GADD45A, GADD45GIP1,
GAK, GATB, GATC, GBA2, GCC2, GDI2, GEMIN4, GFM1, GGA2, GHRL, GIGYF2, GINS1, GK5, GLB1L, GLIPR1, GMFB, GMPPA, GNPTG, GOLGA4, GORAB, GPAM, GPAT4, GPATCH2, GPR18, GRWD1,
GSTK1, GSTM1, GTF2A2, GTF3A, GTPBP4, GTSE1-DT, GTSF1, H1-10, H1-10-AS1, H2BC8, H3C13, H6PD, HACD3, HAGH, HARS1, HARS2, HAUS1, HAX1, HBS1L, HCFC2, HEATR5A, HELQ, HERC5, HERPUD2, HEXA-AS1,
HIF1AN, HIGD2B, HILPDA, HM13, HMGB1, HMGCL, HMOX1, HNRNPA1L2, HNRNPAB, HNRNPH1, HSD17B11, HSP90AB1, ICE2, IFI6, IFITM1, IFT56, IFT57, IFT70A, IGFLR1, IL17RA, IL2RB, IL4I1, IMMP1L, INO80B, INO80B-WBP1,
INPP5K, INTS1, INTS5, INTS8, IQCB1, IQCN, IRAG2, ITGB3BP, JAK1, JAK2, JMJD4, JPX, KAT2A, KAT7, KAT8, KBTBD6, KDELR2, KDM4D, KDM5B, KHDRBS1, KIAA1586, KIAA2013, KIF9, KLHDC1, KLHL12,
KLHL18, KLHL28, KNOP1, KRCC1, KYAT1, L3HYPDH, L3MBTL2, LAMTOR1, LARS2, LDAH, LEKR1, LEMD2, LENG9, LEO1, LIG4, LIMK2, LINC00115, LINC00467, LINC00471, LINC01547, LIPT1, LOC100128881, LOC100131067, LOC100131234, LOC100133091,
LOC100133991, LOC100272228, LOC100288069, LOC100288846, LOC100289561, LOC100306951, LOC100506714, LOC100506844, LOC100507053, LOC100507299, LOC100507564, LOC100507600, LOC100616668, LOC100630923, LOC147804, LOC148189, LOC284408, LOC285972, LOC339803, LOC387647, LOC389247, LOC400950, LOC401397, LOC401588, LOC641298,
LOC642852, LOC647979, LOC728613, LOC730091, LONP2, LRRC40, LRRFIP2, LUC7L3, LY9, LYSMD3, MAGOH, MAGT1, MANF, MARCHF7, MARCKSL1, MAT2A, MBIP, MBTPS1, MBTPS2, MCM3, MCRS1, MCTS2, MDN1, MECR, MED1,
MED10, MED23, MED8, MEF2A, METTL16, METTL18, METTL21A, METTL22, METTL25, METTL3, METTL5, MFSD1, MIR2110, MIR3615, MIR3928, MIR4479, MIR4521, MIR658, MIS18A, MIS18BP1, MMACHC, MMUT, MNAT1, MORC2-AS1, MPHOSPH8,
MPI, MRM2, MRPL11, MRPL16, MRPL22, MRPL30, MRPL32, MRPL38, MRPL39, MRPL43, MRPL44, MRPL52, MRPL9, MRPS15, MRPS18A, MRPS23, MRPS24, MRPS27, MRPS31, MRPS9, MRS2, MRTO4, MT1X, MTERF1, MTF2,
MTHFD2L, MTIF2, MTNAP1, MTRF1, MTRR, MYLIP, MYO1E, MZB1, MZT1, NAA20, NAA38, NAA60, NABP2, NAGA, NAGPA, NARS1, NAT9, NBAS, NCAPH2, NCK1, NCKAP1L, NCKIPSD, NCOA4, NCOR1, NDOR1,
NDUFA10, NDUFA9, NDUFAB1, NDUFAF1, NDUFB10, NDUFB7, NDUFB9, NDUFS8, NDUFV1, NDUFV3, NEMF, NEMP1, NHERF1, NIF3L1, NIT1, NKAPP1, NLRC3, NMD3, NMT1, NOC4L, NOL10, NOL8, NOP10, NOP53, NOP58,
NOSIP, NOTCH2NLA, NPHP1, NPM3, NRDC, NSL1, NSMF, NUDCD2, NUDT1, NUDT16L1, NUF2, NUFIP1, NUP107, NUP133, NUP43, NUP93, NUP98, NXF1, OGG1, OPA1, ORAI3, ORC5, OSBPL7, OSBPL8, OSR2,
OTUD3, PAFAH1B2, PAK4, PALB2, PANX1, PARP3, PCF11, PDCD2L, PDCD7, PDIA5, PDK1, PDLIM7, PDSS2, PDZD11, PET117, PEX12, PEX6, PFDN2, PGAP2, PGBD4, PGS1, PHF20, PHLDA1, PHRF1, PHYH,
PIGG, PIGH, PIGL, PIGM, PIGT, PIH1D2, PIK3C3, PIK3R6, PIP4K2C, PLEKHM3, PLPBP, PLPP6, PLRG1, PML, PMM2, PMS2P3, POLD2, POLD3, POLE, POLK, POLR1C, POLR1F, POLR2B, POLR2C, POLR2J4,
POLR2L, POM121C, POMP, POP5, PPDPF, PPHLN1, PPM1G, PPP2CB, PPP2R5A, PRAF2, PRCC, PRICKLE3, PRKAB2, PRP4K, PRPF18, PRPF4, PRPSAP2, PSAP, PSMA3, PSMB7, PSMC1, PSMD2, PSMD4, PSMD5, PSMD6,
PSMD9, PSMG3, PSMG3-AS1, PTAR1, PTBP1, PTDSS2, PTPN6, PTPRC, PTRH2, PTTG1, PUF60, QARS, QTRT1, R3HCC1, R3HCC1L, RABEPK, RABL3, RAD51C, RAD52, RAD54L, RALGAPA1, RANBP6, RARS1, RARS2, RBAK,
RBAK-RBAKDN, RBBP6, RBCK1, RBL1, RBM34, RBM41, RBM45, RBM8A, RECQL5, REPIN1, RFC5, RFWD3, RGP1, RGS2, RHOB, RHOT2, RIDA, RLIM, RNASE6, RNASEH1, RNF114, RNF122, RNF123, RNF185, RNF20,
RNF216, RNF25, RNF8, RNFT1, RNGTT, RNPC3, RNU11, RPAIN, RPAP3, RPF2, RPL14, RPL22, RPL26, RPL26L1, RPL27, RPL3, RPL37A, RPL38, RPRD1A, RPS15, RPS16, RPS27, RPS7, RPTOR, RPUSD4,
RRAGA, RRM1, RSBN1, RSL24D1, RSRC1, RTCA, RTF2, RTRAF, RWDD3, SAE1, SAFB, SAMM50, SAMSN1, SARNP, SAT1, SC5D, SCFD2, SCO1, SDHAF4, SDHAP3, SEC22B, SEC23IP, SECISBP2L, SELENOT, SELPLG,
SEMA7A, SENP2, SENP7, SEPTIN11, SEPTIN7P2, SERP1, SETD4, SETD6, SGO1, SGTA, SH3BGR, SH3GLB1, SHLD1, SHMT1, SHQ1, SIKE1, SIRAL1, SIRT2, SKA3, SKIC3, SKIC8, SLC15A4, SLC25A16, SLC25A40, SLC25A44,
SLC25A46, SLC30A6, SLC35A3, SLC35F6, SLC35G1, SLC37A4, SLC38A6, SLC38A7, SLC39A11, SLC4A2, SLC50A1, SLC5A6, SLC60A2, SLC67A2, SLF1, SLIRP, SLU7, SMAP1, SMC5, SMG1, SMG8, SMIM12, SMIM8, SMNDC1, SNAPC1,
SNAPC2, SNIP1, SNRNP40, SNRNP48, SNRPB2, SNU13, SNX11, SNX14, SNX19, SOCS4, SP140L, SPA17, SPAG16, SPAG8, SPATS2, SPIDR, SPIN3, SPRTN, SQLE, SREK1IP1, SRF, SRFBP1, SRPRA, SRRM2, SRSF11,
SRSF9, SS18L2, SSBP2, SSR3, STK16, STK36, STK38, STMP1, STRAP, STRN3, STYX, SUCO, SUMO1, SUPT16H, SUPT5H, SURF6, SYS1, SYS1-DBNDD2, TAB1, TACO1, TADA3, TAF13, TAF2, TANK, TASP1,
TATDN1, TATDN3, TBC1D13, TBC1D14, TBC1D19, TBC1D22A, TBCE, TBX21, TCEA1, TCIRG1, TERF2, TFIP11, THAP2, THOC2, THOC5, THUMPD3, THYN1, TIAL1, TICAM1, TIGD7, TIMM17A, TIMM29, TJAP1, TLE3, TMA7,
TMCO6, TMED3, TMEM106B, TMEM126A, TMEM138, TMEM14A, TMEM170A, TMEM184C, TMEM203, TMEM214, TMEM234, TMEM256, TMEM256-PLSCR3, TMEM260, TMEM33, TMEM35B, TMEM39B, TMEM53, TMEM62, TNFSF9, TOMM20, TOMM22, TOMM7, TOMM70, TOP3B,
TOR1A, TOR1B, TP53TG1, TPT1, TRAF6, TRAFD1, TRAPPC13, TRAPPC14, TRAPPC2, TRAPPC2L, TRAPPC3, TRAPPC6B, TRIAP1, TRIM11, TRIM24, TRIM28, TRIM37, TRIM56, TRIM61, TRIP6, TRMT1, TRMT10C, TRMT2A, TRMT6, TRNAU1AP,
TRNT1, TSFM, TSG101, TSN, TSNAX, TSNAX-DISC1, TSR3, TTC1, TTC33, TTC8, TTF1, TUBGCP5, TUFT1, TUT4, TVP23B, TWNK, TXNL1, TYK2, TYW1, UBA1, UBA3, UBA52, UBA6, UBE2A, UBE2B,
UBE2D1, UBE2F, UBE2F-SCLY, UBE2V2, UBE2W, UBE3C, UBE4A, UBL7, UBOX5, UBQLN2, UBXN1, UBXN2B, ULK4, UMPS, UNC119, UNC45A, UNC79, UPF1, UQCRC1, URB1-DT, URB2, URM1, USP11, USP14, USP21,
USP39, UTP11, UTP14A, UTP23, UTP25, UTP6, VAMP1, VBP1, VCPKMT, VDAC3, VMP1, VPS25, VPS33B, VPS4B, VPS51, VTA1, VTRNA1-1, WAS, WASHC2A, WASHC2C, WASHC4, WASHC5, WDHD1, WDR24, WDR31,
WDR53, WDR70, WDR73, XPC, XPR1, XRRA1, XTBD1, YAE1, YBEY, YIPF1, YIPF3, YJU2B, YKT6, YTHDC1, YWHAQ, ZBED11, ZBED8L, ZBTB43, ZBTB48, ZC3H13, ZC3HC1, ZCCHC4, ZCCHC8, ZCCHC9, ZCRB1,
ZDHHC17, ZFP3, ZKSCAN3, ZKSCAN7, ZMAT1, ZMAT2, ZNF107, ZNF138, ZNF14, ZNF169, ZNF180, ZNF225, ZNF226, ZNF227, ZNF23, ZNF252P, ZNF264, ZNF266, ZNF268, ZNF281, ZNF286A, ZNF317, ZNF322, ZNF324, ZNF326,
ZNF347, ZNF35, ZNF350, ZNF419, ZNF426, ZNF429, ZNF431, ZNF433, ZNF445, ZNF45, ZNF461, ZNF485, ZNF493, ZNF501, ZNF517, ZNF528, ZNF551, ZNF569, ZNF585A, ZNF586, ZNF610, ZNF615, ZNF621, ZNF622, ZNF660,
ZNF671, ZNF674, ZNF687, ZNF696, ZNF700, ZNF707, ZNF761, ZNF770, ZNF776, ZNF784, ZNF791, ZNF805, ZNF830, ZNF837, ZNF846, ZNF850, ZNF862, ZNF875, ZNF91, ZNF92, ZNHIT6, ZPR1, ZRANB2, ZSCAN16, ZSCAN21,
ZSCAN9, ZSWIM1, ZSWIM3, ZSWIM6
